# dorsal organ cool cell

Organism: Drosophila melanogaster
Source: Alliance of Genome Resources curated wild-type expression

Ir21a, Ir25a and Ir93a -expressing neuron of the dorsal organ ganglion (DOG), activated by temperature decreases (Klein et al., 2015; Ni et al., 2016; Knecht et al., 2016). All three of these Ir genes are necessary for cold-induced activity of these cells (Knecht et al., 2016), with Ir21a specifying cooling, rather than warming sensitivity (Hernandez-Nunez et al., 2021). Three of these cells are found in each DOG and they are required for cold avoidance behavior (Klein et al., 2015). The sensory dendrites of these neurons exhibit membrane infoldings and lamellae in the base of the dorsal organ and they do not reach the central dome (Klein et al., 2015; Hernandez-Nunez et al., 2021). They project to an antennal lobe glomerulus posterior and slightly dorsal to the olfactory glomeruli (Klein et al., 2015; Hernandez-Nunez et al., 2021).

Genes expressed here (4):
- Ir21a (Ionotropic receptor 21a): (larval stage, in situ reporter) PMID:27656904; (larval stage, in situ reporter) PMID:27126188
- Ir25a (Ionotropic receptor 25a): (larval stage, in situ reporter) PMID:27126188
- Ir93a (Ionotropic receptor 93a): (larval stage, immunohistochemistry) PMID:27656904
- pdm2 (POU domain protein 2): (larval stage, in situ reporter) PMID:27656904; (larval stage, in situ reporter) PMID:27126188

Identifier: FBbt:00047145
Synonyms: DOCC; larval CC; larval cooling cell; larval thermo-cold sensory neuron
Parent terms: is a dorsal organ sensory neuron; is a larval thermosensory neuron
